iModulon: Unchar-3 iModulon
Species: Pseudomonas putida KT2440
Database: iModulonDB, dataset precise321
Function: Unknown
Category: Uncharacterized
Method: independent component analysis of an RNA expression compendium
Expression variance explained: 1.78%

Member genes:
- PP_0804: Protein secretion ABC efflux system, permease and ATP-binding protein [Defense mechanisms]
- PP_0805: Outer membrane efflux protein [Cell wall/membrane/envelope biogenesis]
- PP_0806: putative Surface adhesion protein [Cell wall/membrane/envelope biogenesis]
- PP_1245: conserved exported protein of unknown function [Cell wall/membrane/envelope biogenesis]
- PP_1246: conserved exported protein of unknown function [Cell wall/membrane/envelope biogenesis]
- PP_5467: conserved exported protein of unknown function
- PP_1659: conserved exported protein of unknown function [Energy production and conversion]
- PP_1660: conserved protein of unknown function
- PP_1661: putative Dehydrogenase subunit [Amino acid transport and metabolism]
- PP_2006: conserved membrane protein of unknown function [Function unknown]
- PP_2007: P-47-related protein [Function unknown]
